mineralization
Homo sapiens, Harmonizome dataset GeneRIF Biological Term Annotations

Formation of hard tissues that consist mainly of inorganic compounds, and also contain a small amounts of organic matrices that are believed to play important roles in their formation. (Gene Ontology, GO_0031214)

Set type: biological term
Association: gene-biological term associations from literature-supported statements describing functions of genes
Measurement: association by literature curation

Genes (82):
- HIF1A (hypoxia inducible factor 1 subunit alpha)
- TRPV6 (transient receptor potential cation channel subfamily V member 6)
- ANXA6 (annexin A6)
- CHKA (choline kinase alpha)
- TNFRSF11B (TNF receptor superfamily member 11b)
- SERPINF1 (serpin family F member 1)
- FZD1 (frizzled class receptor 1)
- TNFAIP6 (TNF alpha induced protein 6)
- CEMP1 (cementum protein 1)
- ADIPOQ (adiponectin, C1Q and collagen domain containing)
- TNFSF11 (TNF superfamily member 11)
- IL1A (interleukin 1 alpha)
- IGFBP1 (insulin like growth factor binding protein 1)
- HMOX1 (heme oxygenase 1)
- SLC20A1 (solute carrier family 20 member 1)
- DSPP (dentin sialophosphoprotein)
- CP (ceruloplasmin)
- XYLT1 (xylosyltransferase 1)
- RSPO2 (R-spondin 2)
- AMELX (amelogenin X-linked)
- ASPN (asporin)
- IL1B (interleukin 1 beta)
- CLCN7 (Cl-/H+ antiporter 7)
- LMNA (lamin A/C)
- ABCC6 (ATP binding cassette subfamily C member 6)
- ELN (elastin)
- PDE7A (phosphodiesterase 7A)
- MAPK1 (mitogen-activated protein kinase 1)
- TSHR (thyroid stimulating hormone receptor)
- TCIRG1 (T cell immune regulator 1, ATPase H+ transporting V0 subunit a3)
- BMP2 (bone morphogenetic protein 2)
- TGFBI (transforming growth factor beta induced)
- DMP1 (dentin matrix acidic phosphoprotein 1)
- MSX2 (msh homeobox 2)
- MIR93 (microRNA 93)
- HOXA7 (homeobox A7)
- SP7 (Sp7 transcription factor)
- CD40LG (CD40 ligand)
- TRPS1 (transcriptional repressor GATA binding 1)
- SIRT1 (sirtuin 1)
- TRPV4 (transient receptor potential cation channel subfamily V member 4)
- TNF (tumor necrosis factor)
- E2F1 (E2F transcription factor 1)
- FABP4 (fatty acid binding protein 4)
- PDLIM7 (PDZ and LIM domain 7)
- CNNM4 (cyclin and CBS domain divalent metal cation transport mediator 4)
- VEGFA (vascular endothelial growth factor A)
- IGF1 (insulin like growth factor 1)
- PTH (parathyroid hormone)
- LRP5 (LDL receptor related protein 5)
- GHRL (ghrelin and obestatin prepropeptide)
- TGFB1 (transforming growth factor beta 1)
- AR (androgen receptor)
- P2RX7 (purinergic receptor P2X 7)
- ENPP1 (ectonucleotide pyrophosphatase/phosphodiesterase 1)
- NEWENTRY
- IBSP (integrin binding sialoprotein)
- VDR (vitamin D receptor)
- DCN (decorin)
- CALCA (calcitonin related polypeptide alpha)
- IL6 (interleukin 6)
- CTNNB1 (catenin beta 1)
- FTMT (ferritin mitochondrial)
- PLA2G7 (phospholipase A2 group VII)
- TGFBR2 (transforming growth factor beta receptor 2)
- INHBA (inhibin subunit beta A)
- MAPK3 (mitogen-activated protein kinase 3)
- VWC2L (von Willebrand factor C domain containing 2 like)
- FGF23 (fibroblast growth factor 23)
- PHEX (phosphate regulating endopeptidase X-linked)
- MGP (matrix Gla protein)
- ALPL (alkaline phosphatase, biomineralization associated)
- BMP4 (bone morphogenetic protein 4)
- NR0B2 (nuclear receptor subfamily 0 group B member 2)
- COL1A1 (collagen type I alpha 1 chain)
- FTH1 (ferritin heavy chain 1)
- FGF2 (fibroblast growth factor 2)
- SOST (sclerostin)
- BMP7 (bone morphogenetic protein 7)
- TNFRSF11A (TNF receptor superfamily member 11a)
- MEPE (matrix extracellular phosphoglycoprotein)
- POSTN (periostin)
